Relations of Saccharomyces cerevisiae CSF1 in curated interaction databases, through Pathway Commons

CSF1 interacts with NAB2 (BioGRID) [PMID 19840948].